Organism: Homo sapiens
Source: miEAA, miRPathDB GO Biological process mature

microRNAs (6):
hsa-miR-125b-5p hsa-miR-199a-3p hsa-miR-199a-5p hsa-miR-206 hsa-miR-550a-3p hsa-miR-9-3p

microRNA set: decidualization
